RP11-344E13.3
Homo sapiens, miEAA, NPInter mature

microRNAs (21):
- hsa-miR-92a-1-5p
- hsa-miR-4306
- hsa-miR-302d-3p
- hsa-miR-25-3p
- hsa-miR-431-5p
- hsa-miR-369-3p
- hsa-miR-4735-5p
- hsa-miR-363-5p
- hsa-miR-4644
- hsa-miR-520f-3p
- hsa-miR-195-3p
- hsa-miR-520d-5p
- hsa-miR-346
- hsa-miR-16-1-3p
- hsa-miR-18b-5p
- hsa-miR-92b-3p
- hsa-miR-18a-3p
- hsa-miR-185-3p
- hsa-miR-543
- hsa-miR-372-3p
- hsa-miR-367-3p
